Organism: Drosophila melanogaster
Source: FlyEnrichr library GO Biological Process GeneRIF Predicted zscore
Set type: genes predicted for the term from their co-expression with genes already linked to it

Genes (93):
- Ada2b (transcriptional Adaptor 2b)
- alpha-PheRS (Phenylalanyl-tRNA synthetase, alpha-subunit)
- alphaTub67C (alpha-Tubulin at 67C)
- amx (almondex)
- ArfGAP1 (ADP-ribosylation factor GTPase activating protein 1)
- Arp2 (Actin-related protein 2)
- Art1 (Arginine methyltransferase 1)
- BicD (Bicaudal D)
- BigH1 (Histone H1 variant BigH1)
- Brca2 (BRCA2, DNA repair associated)
- cal1 (chromosome alignment defect 1)
- CD98hc (CD98 heavy chain)
- Cdk2 (Cyclin-dependent kinase 2)
- Cenp-C (Centromeric protein-C)
- CG3632 (uncharacterized protein)
- CG6927 (uncharacterized protein)
- Chd1 (Chromodomain-helicase-DNA-binding protein 1)
- cyc (cycle)
- CycA (Cyclin A)
- CycD (Cyclin D)
- CycJ (Cyclin J)
- Cyp6u1 (Cytochrome P450 6u1)
- dco (discs overgrown)
- dhd (deadhead)
- E23 (Early gene at 23)
- eIF4E1 (eukaryotic translation initiation factor 4E1)
- elg1 (enhanced level of genomic instability 1)
- Etl1 (Etl1)
- Fic (Fic domain-containing protein)
- fs(1)M3 (female sterile (1) M3)
- fs(1)N (female sterile (1) Nasrat)
- g (garnet)
- G9a (G9a)
- gammaTub37C (gamma-Tubulin at 37C)
- gcl (germ cell-less)
- Girdin (girdin)
- gkt (glaikit)
- gnu (giant nuclei)
- Gos28 (Golgi SNARE, 28 kDa)
- Grip71 (Grip71)
- Grip84 (Gamma-tubulin ring protein 84)
- grp (grapes)
- gus (gustavus)
- gwl (greatwall)
- Gyc76C (Guanylyl cyclase at 76C)
- Hsf (Heat shock factor)
- Icmt (Isoprenylcysteine carboxyl methyltransferase)
- Larp7 (La related protein 7)
- lok (loki)
- Lsd-2 (Lipid storage droplet-2)
- me31B (maternal expression at 31B)
- msk (moleskin)
- msl-1 (male-specific lethal 1)
- Mtpalpha (Mitochondrial trifunctional protein alpha subunit)
- mtrm (matrimony)
- Nadk1b (NAD kinase 1b)
- Nap1 (Nucleosome assembly protein 1)
- Nbr (Nibbler)
- Nop60B (Nucleolar protein at 60B)
- nopo (no poles)
- Nost (Nostrin)
- otu (ovarian tumor)
- p38b (p38b MAP kinase)
- pelo (pelota)
- phr6-4 ((6-4)-photolyase)
- pim (pimples)
- Pmi (Pmi)
- PolD1 (DNA polymerase delta subunit 1)
- Pxt (Peroxinectin-like)
- QC (Glutaminyl cyclase)
- raptor (raptor)
- rdx (roadkill)
- rig (rigor mortis)
- S6KL (S6 Kinase Like)
- schlank (schlank)
- scu (scully)
- Sec15 (Secretory 15)
- Sin1 (SAPK-interacting protein 1)
- slmb (supernumerary limbs)
- smg (smaug)
- Sod3 (Superoxide dismutase 3)
- spd-2 (spindle defective 2)
- srl (spargel)
- ssp2 (short spindle 2)
- Syx13 (Syntaxin 13)
- Tao (Tao)
- Tl (Toll)
- tor (torso)
- TppII (Tripeptidyl-peptidase II)
- tral (trailer hitch)
- Uba3 (Ubiquitin-like activating enzyme 3)
- vas (vasa)
- wisp (wispy)

Gene list: regulation of lipid storage (GO:0010883)
